Factor: MTOR (mechanistic target of rapamycin kinase)
Species: Homo sapiens
Database: ChIP-Atlas target genes
Method: ChIP-seq peaks within 1 kb of the transcription start site, averaged over public experiments; at most 1,000 genes are listed

Genes ranked by mean peak score (1000):
NPAS4 POR HTR5A UBE3C RAB37 XKR7 KMT5B IQSEC3 CPLX2 INSM2 GLRA1 RCOR3 HSPA6 UBB CELSR3 SNAP25 DYNLL1 SST KCNJ15 SUMO2 DEFA6 SUB1 DPP9 AP2S1 TDRD7
CCDC107 PPP6R3 RNASE4 ANG GSTA4 LOC102724265 UCKL1 BARHL1 CSNK1D RPS14 EPHA10 TRIP4 UNK PIGW MYO19 KDM3B HYAL2 SMARCC2 CYB5R4 POC1B-GALNT4 DYNLL2 RNF24 KMT2A TTLL1 TMED1
SCRT1 ARRDC3 UBE2I BRWD1 LUC7L2 FMC1-LUC7L2 FMC1 NEUROD4 HSPE1-MOB4 HSPE1 HSPD1 WDR43 NCOA7 TMEM259 OTUB2 ZCCHC7 AP2A2 RBL1 FCHO1 NCAM2 RPS29 NDUFS7 TSC1 GFI1B YJU2B
TMEM115 PDE4C CNOT6 CCNG2 PODXL2 POLE4 UBFD1 EARS2 UTP11 ZNF623 GHDC HMGN4 PGPEP1 BOD1 PLEKHG2 SMN2 SMN1 ZFYVE1 MAPK8IP2 PSMG2 PEAK1 HMG20A CEP76 CTNNB1 TJP3
ODC1 AFDN ZUP1 H4C8 MTF2 WDPCP MDH1 ADSS2 ZNF335 ATAD2 DRAM1 TSN SACK1D C10orf143 AIP ZFR HPCA ZNF562 SLC35D4 QRICH1 CEP72 SMPD3 LIMA1 RBBP8NL PFDN4
SMCO4 TSACC CCT3 PHIP VAMP4 COX19 AMN1 IFTAP TCEA2 SHF PEMT CKAP5 ILF2 EPS15 ADRM1 IKZF3 ATL3 BIRC5 IFRD2 MRPL24 RNF130 PRCC TFEB ST3GAL2 SSR3
CDIP1 ALKBH3 ZNF354C PDE1C CHCHD3 MRPS23 KCTD9 CDCA2 TSNAXIP1 RANBP10 KNL1 BOLA1 METTL26 LCOR RCAN1 KLHL25 CHMP4B CALM1 PSMB7 TFPT PRPF31 DFFA EFNA4 POLR3E EXO5
NPRL2 CYB561D2 HDAC1 ALOXE3 DCAF1 HEXIM1 CLPB USP36 RAB3C SETMAR CALR3 C19orf44 FEM1A ZNF554 LASP1 AHCYL2 CALCOCO1 C10orf88 LTA4H DSTYK HES3 COX16 ZCWPW1 MEPCE ZCCHC4
MICOS13 HSD11B1L RABEP1 PHB1 ANKRD54 ARID3A SRRM3 SNRNP25 POLR3K KMT2D PANK4 RAB4A PRMT5 MOB3A IZUMO4 HHIPL1 CCDC85C RTTN POC1A B4GAT1 FZD1 MCM7 AP4M1 GNB4 KLHL35
LRP6 ITPRIP TMEM184B FOXJ3 DCP1B NSFL1C FAM220A ZNF280D PPP5D1P CALM3 MAP1S LMNA RPL6 ALG6 PPP1CC BUB1B PSMC3 FHIP2B FOXJ2 PDE4A ADPRHL1 ZWILCH RPL4 DHX40 SPC25
RWDD1 NTSR2 RASEF ULK2 TAF3 SLC27A4 SMARCE1 MNT DRAP1 C11orf68 POLG STAU1 NWD1 GPCPD1 WDFY2 ITGB3BP EFCAB7 XKR9 LACTB2 NEDD1 ZBTB21 RUFY1 TRIM49D2 TRIM49D1 ADGRL1
EIF4A2 PXK GOLGA3 MRFAP1L1 SEC11C OMA1 DAB1 ZBTB14 SPOP VPS50 HEPACAM2 NSG2 RNF44 TMTC3 ORMDL3 MED16 CEP290 ZNF839 ANK1 PAFAH2 FAM25EP ZCCHC14 GSPT1 WNK1 PPRC1
JUP SMARCB1 TFB2M CNST CCDC90B ABCC5 SCNM1 LYSMD1 NUDCD1 FAM53C CDC25C ATXN2L HLTF AARS2 ZNF140 LRRC14B PIK3C3 NPL KBTBD7 GATB LRIF1 ZNF473 VRK3 USP30 LMX1B
ZNF783 C16orf95 RPGRIP1L FTO CYP51A1 ANKRD13C NLRX1 ZNF354A CACNG3 ZFYVE28 CFAP99 C1orf159 DNAJC14 RNF32 C19orf53 ZNF518A DIABLO TPRA1 CLTC SPATA24 SRCIN1 DDX23 HIKESHI ETFBKMT ARFGAP3
CPNE9 PTPRS MMACHC CCDC163 GPR78 MYNN PARP2 NPM1 ANKHD1-EIF4EBP3 ANKHD1 ZNF579 CRTC2 TMEM43 CHCHD4 BCAR3 SLC39A3 COMMD9 ATXN2 SORBS1 VPS37B ANTKMT C8orf76 DYNC1I2 KDM5B SLC35E2B
OAZ1 ARHGEF12 NDUFA6 DCT HERC2 YTHDC2 ZDHHC12 TRIM44 SACM1L CCDC77 TBX6 AEBP2 DAZAP1 STX16 RNF216 ZNF398 METTL3 CFAP418 CBX4 VKORC1 STX3 ZCCHC8 RALGDS DUS3L NUTM1
NOP10 BTRC UBQLN4 RSL1D1 FASTKD1 SCAP DHRS13 RAD51B FAAH TYW1B GSX1 PPP1R13L PTPRF B4GALT7 SSBP2 PCGF6 BANP GTF2H2 ANPEP CCNL1 GABPB2 SUMO3 KSR1 WTAP SOD2
KBTBD6 ATR SMARCAL1 MLLT10 YTHDF2 VPS16 PCED1A STK25 C2CD5 CCDC88A CDS1 UFD1 CDC45 ZC3H6 CAMTA1 ZNF354B CDIPT STX18 GTF2H4 VPS8 KRR1 TMEM39B PLEKHA1 ZKSCAN2 TERF2
NOTCH2NLB CADPS MANEAL ELOC ADNP CFDP1 INTS9 HMBOX1 UFSP2 RAB11A PRPF3 LDHD DNM1L CNP ZNF891 ZNF10 KHSRP TIA1 POLR1G HSP90AB1 LRIG1 CALM2 TCF3 UVSSA PAK4
LAMTOR2 TOP3B NUDT13 MXI1 TTC33 KMT2E UBR2 RPS26 AJUBA GTF2H2C PEX3 ADAT2 NOTCH2 MYO9B HAUS8 GPR137 PCNX3 MAP3K11 RPA2 EN2 PPP1R12C TKT ZFTA KICS2 SAR1B
MTPN LUZP6 CCNY ZNF606 RAP2A HEMK2 RPS7 CNTNAP4 PTEN KLLN SLC45A4 RNASEH2C KDM3A DUSP7 MKLN1 GNAL CACNG7 UBC GTF3C3 CCDC126 HLCS ZNF699 RPF2 PPP1R12B NCLN
TXNL4B DHX38 AP2M1 PRRG2 NOSIP JOSD2 TIMM21 FBXO15 WASF1 LRRC8A KYAT1 CDC40 TADA1 TEX2 PPP2R5B TRAK2 STRADB NPEPPS FGGY FBXL19 PLEKHG4 SLC13A1 SCG3 ZNF417 ZNF331
RAMAC SPRED1 RERE MPI SH2B2 RFXANK RALBP1 BORCS8 PHF13 NOTCH2NLA TMEM185B SLC4A2 CDK5 MEF2A SNX27 SNRPB2 NR2C2AP PLA2G4B CPPED1 PER3 CDK12 EXD1 CHP1 CFAP20 REEP3
PNKD JMJD1C AAMP SCRT2 ZNF561 PPP4R3A NCOR2 FZD9 ZMYM6 FYCO1 MFAP3L ABCF2 WIZ TASOR NOTCH2NLC FGFR1 DHX16 EXOC5 AP5M1 WDR87 SIPA1L3 NOL12 SNX17 EIF2B4 PDE8A
MAX RC3H2 FLCN MVB12A PPP2CB KTN1 TOB2 ZNF599 USP35 KCTD21 CMTR2 CHGB SLC44A1 TRMT61A XRRA1 UBE2F SPCS2 CYP3A43 DIP2C FKBP5 RFC1 GMFB SCGN TRPC4AP TIMM22
STXBP5L DYM U2SURP LMAN2 FAM107B ZFP30 MVK PTPDC1 STK38L GOLGA7B ASCL2 NSUN5 PIM3 SCAF1 RPN2 WHR1 DXO RPP40 PRMT1 MYEF2 CTXN2 C19orf25 PGAM5 COPS4 PGBD5
CELF6 CHRNB2 BZW2 ANKMY2 COPS7B WDR45B CCDC57 ZNF749 PLEKHB1 TCTN3 SIN3B MRPL45 SEPSECS HEXIM2 RSRC1 MARCHF11 GPR6 COA8 BAG5 ZNF821 SLC60A2 WDR36 SFT2D2 GRAMD1C CAPN15
GLS2 CYP2R1 RAPGEF1 ZMAT2 RAB5C PRELID3B LRPAP1 SIRT4 PRLHR CDK8 NDUFC2-KCTD14 NDUFC2 MAP3K5 GFUS PRRC2B VPS29 RAD9B KAT6B EIF2B3 RALGAPA2 CYB5A BUB3 SMG8 RAB29 SLC8B1
BRAF TXNIP STXBP3 STK35 BAAT VANGL1 ASB6 KMT2B RPN1 MCC MAML3 GREB1 WDR11 ARRDC4 CNIH4 NICN1 HRCT1 RNF187 OR1F1 PSMD9 HPD ZNF582 USP53 MATCAP2 ZNF75A
TIGD7 GID4 ATPAF2 GSR COA3 CNTD1 NUF2 PDLIM7 EPHA1 GNB1 TUBGCP3 GTF2H2C_2 MED24 TCERG1 NCOA6 DPH1 DCP1A DENND1A WDR24 PHF12 TM9SF1 NAA38 CHD3 ZNF7 PAXBP1
AMMECR1L USH1G OTOP2 PIAS3 PEX5 MRPS14 SNRPC DNAAF3 TTLL4 ECHDC2 MTBP MRPL13 TM2D1 SGSM1 PDCD5 GRIN1 RAB12 GINS3 CCAR2 ANKRD50 SPRYD4 C2CD2L ATP10A SNX8 TOR1A
XPNPEP3 ST13 CDKN1B PDE6D IPO7 TMEM80 DEAF1 ABCA7 LSR ATF7IP ZNF300 WBP4 ELF1 INVS ERP44 MLLT1 ZNF444 TRAM1 PTPRN2 CHLSN ANP32D ZNF500 SYT4 ACTL8 SLC6A5
GBA1 DSC2 VRK1 FKBP4 VSTM2L ZNF691 TSC2 NTHL1 GABRG2 CLEC16A THAP11 ZFYVE19 DNAJC17 ACP3 CEP128 NR6A1 L3MBTL2 IQCH ARHGEF16 AAGAB RPL23A TCF12 MRPL2 KLC4 HOMER3
ESCO2 PWWP3A CNTNAP5 SEZ6 SEC22B LRP2BP ANKRD37 SEH1L C1orf210 THOC6 HCFC1R1 CHRM4 PDRG1 ZNF518B TUBD1 RPS6KB1 REP15 NANOGP8 PGCKA1 SLC35B4 UEVLD EIF1B DMAC1 TPH2 PSMD11
HM13 SEMA4B DNAJC11 BAG3 NUCB1 LUC7L CDKL3 MRFAP1 KIAA0232 CD209 FBXL7 ACSF3 SMURF1 ATP13A1 ABCA3 PLEKHM3 SEC24B ZNF225 RAD54L2 ZNF879 SCAMP5 NDUFS3 KBTBD4 GARIN5A EMC10
GABARAP FAM222A FEM1C MORF4L1 ZDHHC8 UBE2B STXBP2 ZNF605 MRPL3 AHCY SNX16 TRIP12 RNF103-CHMP3 RMND5A FBXO36 HTR1A GJA10 GNB2 NOTCH1 ZNF791 ZNF490 TOR1AIP1 RAD21 UNKL TBL2
NFATC3 GOT2 ANAPC5 ENTPD4 H2AC19 H2AC18 ZNF570 FIGNL1 KDM5A RABL3 KXD1 GTF2E1 F11R ERRFI1 SLC35B1 SIDT2 FXN CLTB PIGBOS1 PIGB NPM3 ARHGAP32 SNX19 ZNF76 ESPL1
AGK MTCL2 RMDN1 CPNE3 RUVBL1 EEFSEC SUPT7L SLC4A1AP ZNF668 ZNF646 RABAC1 CCDC92B DNAH5 PCBD2 ZNF391 PCSK1 ZNF236 POGLUT2 BIVM SPATA2 ANKRD18A REX1BD WRAP53 IFT56 NTAN1
MAF1 ZNF530 MED4 BRPF1 SNX30 VGF PNPLA6 TOLLIP PPM1H MMP15 URGCP UBE2D4 CHST12 ARHGEF1 RFNG GPS1 FAM117B NOP16 HIGD2A PDZRN3 SUOX MAP7 HSPH1 RHBDD1 ZNF169
SERINC5 RIMS1 GSC DHX33 SUMF1 ALG10B YPEL3 ZDHHC6 VTI1A ALKBH2 RRP1B HSF2BP EPN1 ZBTB6 SEMA6A PDE4D CCDC117 CHFR APOLD1 SOX6 SETD1A HMGN3 C11orf58 TBC1D19 IL22RA2
